Transcription factor: TBX2 (T-box transcription factor 2)
Species: Homo sapiens
Database: ChEA3 tissue library, cervix
Content: genes co-expressed with the factor in samples of this tissue

Co-expressed genes (300):
TMEM86A, DCC, KIAA0408, FAM180A, NRROS, RTL5, RELN, LRRC43, ATL1, ZNF83, BDKRB1, ZFP2, GFRA1, GLYATL2, RAMP3, HAVCR1, TEKT3, DMGDH, LLNLF-173C4.1, SPTSSB, MYH13, RP11-262D11.2, CCDC60, AC138517.6, ZIC4,
CTD-2349B8.1, MCHR2, CH17-125A10.1, MYH4, KRTAP5-4, NOXO1, ATP12A, SNX18P14, OR7E21P, AC126365.1, GREB1, FAM197Y2, RP11-417N10.5, HNRNPABP1, RAC1P4, KRT18P51, RBMXP2, KRT8P24, RP1-140J1.4, AC068044.1, SLC39A5, HNRNPA1P43, NRL, RNF180, LGALS14,
PPIAP13, NBEAP1, GOLGA2P9, KNG1, SNX18P12, RASL10A, RGS11, UGT2A1, EXD1, PPM1F, SUCLG2P4, GPR4, AC098614.2, EEF1A1P5, CLN8, RP11-805F19.4, ABCC13, P2RX2, NOTO, GDF5-AS1, TUBA5P, WFDC11, DSCAM, CCDC144NL, PRORY,
LRRTM4, SUN3, LRRC37A5P, RP11-542C16.2, TTLL10, BHMT, CYCSP35, INSL3, COL28A1, SKA2P1, UGDH, PCP4, GFRAL, SULT2B1, RP11-457M11.6, LANCL2, RP11-553P9.1, PPM1D, PPP1R14BP2, RPL12P42, DNM1P46, BCAS1, CTC-429P9.4, LAMB4, RP11-756P10.3,
EPHA10, BCAS3, PMCHL2, CLCN3P1, TMC1, RP11-153M7.3, RPS11P6, GP2, TFF1, CEP112, TLR7, KRT8P11, PDE1B, KRT8P18, AC004076.7, IQCN, ABCC9, FREM2, C1orf50, DYNC2LI1, NPM1P27, SHANK2, RP4-673D20.3, EPHA4, SLC30A8,
APPBP2, SERTAD3, RAB36, DENND10, COL9A1, AC145141.1, ZNF875, HERC2P5, ILDR1, PLPPR3, PLEKHB1, TBC1D22A, SNX29P2, PTPN7, AL354828.2, CELP, RP11-231P20.6, HERC2P8, AC027612.3, GNGT1, IDI2, ZNF432, GNRHR2, SMIM22, RP11-302B13.1,
MSRA, NPAP1P2, AIRIM, RP11-74M13.4, SHH, TSPAN19, TBXA2R, ZNF461, KCNMB2, KANK3, FSD1, NAP1L1P1, CSMD2, CRB3, CXCR5, RP11-648O15.1, FANCD2OS, NSG1, TARS3, GAL3ST4, CLUL1, SLC13A3, C6orf141, NRK, ZNF677,
AC006486.9, AC009237.8, HID1, RNF223, SRP72P2, TAF8, NLGN4Y, FTH1P2, SLC19A3, LRMDA, RP11-274B21.12, HDAC11, OTUD6A, BMP4, CTB-50L17.14, C10orf67, ZNF439, AC074019.2, CRCP, EXTL3, AC092933.4, POLN, OLA1P2, CMYA5, KANSL1L,
C2, ZNF540, ZNF862, PTGIS, MBD5, PADI4, ALOX12P2, GUSBP5, HMGN2P3, AC136289.1, GPR27, BEST3, CPAMD8, HOXC5, POU5F1B, CTC-559E9.6, ZNF418, TRIM61, SLC44A4, RPSAP46, PCDHB16, KCNH6, HSPA1L, CHRNA3, TBC1D10B,
SNHG32, WDR93, CALM2P2, RPH3A, ZSCAN18, CIART, GTF2IRD2P1, ZNF492, CACNG4, GRAMD4P3, ILKAP, B3GALT1, AC000089.3, RP3-499B10.3, ZNF726, ZNF250, UGT1A1, ZCWPW2, PERM1, IFT22, TADA2B, ZNF99, LCN12, RP11-229P13.2, SLC36A2,
ZDHHC14, ALDH5A1, DMBX1, PLA2G4D, PNLIPP1, CDC5L, PRELP, PLEKHM1P1, RIMKLA, IDH2, GPR143, NEURL3, ZNF114, PREX2, MAGEB10, VSIG1, XXBAC-BCX105G6.12, BEND7, CFAP299, RPL21P122, TMEM127, ARL5C, PPP1R13B, CRIPTO, ZNF829,
IL17RE, HMGB1P39, AC104306.1, FKBP7, RCN2, TSPAN5, TRIM69, MYL10, ZNF487, CNTNAP2, PCSK2, PPP2R3A, CAB39L, RABEP2, FHIT, MLPH, AS3MT, CYP2B6, CCDC149, RSPH3, DTNA, CATSPER2, COX18, CACNB3, LRCH3
